GO term: polytene chromosome chromocenter
Species: Drosophila melanogaster
Database: Gene Ontology annotations
Description: A region at which the centric regions of polytene chromosomes are joined together.
Identifier: GO:0005701
Synonyms: polytene chromosome chromocentre
Parent terms: is a chromocenter; part of polytene chromosome
Child terms with annotated genes: beta-heterochromatin (1); alpha-heterochromatin (1)
Aspect: cellular component
Evidence codes: IDA direct assay

Genes annotated directly (9):
- Su(var)205 (Suppressor of variegation 205): located in, IDA PMID:18981478
- ADD1 (ADD domain-containing protein 1): located in, IDA PMID:25437195
- Su(var)3-9 (Suppressor of variegation 3-9): located in, IDA PMID:21340745
- e(y)3 (enhancer of yellow 3): located in, IDA PMID:15616585
- jumu (jumeau): located in, IDA PMID:10940625; IDA PMID:20213139
- His2Av (Histone H2A variant): located in, IDA PMID:18704724
- MED26 (Mediator complex subunit 26): located in, IDA PMID:24820420
- Dp1 (Dodeca-satellite-binding protein 1): located in, IDA PMID:10393197
- vig2 (vig2): located in, IDA PMID:19584931

Further genes annotated to more specific terms (2):
Orc2, XNP
